# Childhood-onset basal ganglia degeneration syndrome ORPHA:497906

Organism: Homo sapiens
Source: Enrichr library Orphanet Augmented 2021
Set type: genes associated with a disease
Resource: http://www.orphadata.org/

Genes (101):
- ABCD1 (ATP binding cassette subfamily D member 1)
- ABHD16B (abhydrolase domain containing 16B)
- ADAT3 (adenosine deaminase tRNA specific 3)
- ADRM1 (ADRM1 26S proteasome ubiquitin receptor)
- ANAPC2 (anaphase promoting complex subunit 2)
- AP1B1 (adaptor related protein complex 1 subunit beta 1)
- AP2A1 (adaptor related protein complex 2 subunit alpha 1)
- ARFGAP1 (ARF GTPase activating protein 1)
- ARHGDIA (Rho GDP dissociation inhibitor alpha)
- ATP13A1 (ATPase 13A1)
- ATP13A2 (ATPase cation transporting 13A2)
- ATXN2L (ataxin 2 like)
- BAG6 (BAG cochaperone 6)
- CAPN15 (calpain 15)
- CHERP (calcium homeostasis endoplasmic reticulum protein)
- CHTF8 (chromosome transmission fidelity factor 8)
- CIZ1 (CDKN1A interacting zinc finger protein 1)
- CLCN7 (Cl-/H+ antiporter 7)
- CLPTM1 (CLPTM1 regulator of GABA type A receptor forward trafficking)
- CLUH (CLUH binding protein of NUMT mRNA)
- CPSF1 (cleavage and polyadenylation specific factor 1)
- DCAF15 (DDB1 and CUL4 associated factor 15)
- DHX38 (DEAH-box helicase 38)
- DPP9 (dipeptidyl peptidase 9)
- E2F4 (E2F transcription factor 4)
- EDC4 (enhancer of mRNA decapping 4)
- EEFSEC (eukaryotic elongation factor, selenocysteine-tRNA specific)
- FAAP100 (FA core complex associated protein 100)
- FPGS (folylpolyglutamate synthase)
- GIT1 (GIT ArfGAP 1)
- GNB2 (G protein subunit beta 2)
- GPS1 (G protein pathway suppressor 1)
- GRINA (glutamate ionotropic receptor NMDA type subunit associated protein 1)
- HECTD3 (HECT domain E3 ubiquitin protein ligase 3)
- HGS (hepatocyte growth factor-regulated tyrosine kinase substrate)
- INTS1 (integrator complex subunit 1)
- LMF2 (lipase maturation factor 2)
- LONP1 (lon peptidase 1, mitochondrial)
- MAP1S (microtubule associated protein 1S)
- MED15 (mediator complex subunit 15)
- MED25 (mediator complex subunit 25)
- MFSD12 (major facilitator superfamily domain containing 12)
- NACC1 (nucleus accumbens associated 1)
- NAGLU (N-acetyl-alpha-glucosaminidase)
- NCLN (nicalin)
- NDOR1 (NADPH dependent diflavin oxidoreductase 1)
- NOC4L (nucleolar complex associated 4 homolog)
- PCNX3 (pecanex 3)
- PEX14 (peroxisomal biogenesis factor 14)
- PIGQ (phosphatidylinositol glycan anchor biosynthesis class Q)
- PIP5K1C (phosphatidylinositol-4-phosphate 5-kinase type 1 gamma)
- PLEKHM2 (pleckstrin homology and RUN domain containing M2)
- PNPLA6 (patatin like domain 6, lysophospholipase)
- POLRMT (RNA polymerase mitochondrial)
- PPP6R1 (protein phosphatase 6 regulatory subunit 1)
- PRKCSH (PRKCSH beta subunit of glucosidase II)
- PRRC2A (proline rich coiled-coil 2A)
- PSKH1 (protein serine kinase H1)
- PSMD3 (proteasome 26S subunit, non-ATPase 3)
- PTGES2 (prostaglandin E synthase 2)
- PTPN23 (protein tyrosine phosphatase non-receptor type 23)
- RAPGEF1 (Rap guanine nucleotide exchange factor 1)
- RAVER1 (ribonucleoprotein, PTB binding 1)
- REXO1 (RNA exonuclease 1 homolog)
- RNF123 (ring finger protein 123)
- RTEL1 (regulator of telomere elongation helicase 1)
- RUSF1 (RUS family member 1)
- SCAF1 (SR-related CTD associated factor 1)
- SCYL1 (SCY1 like pseudokinase 1)
- SEC24C (SEC24 homolog C, COPII component)
- SF3A2 (splicing factor 3a subunit 2)
- SGTA (small glutamine rich tetratricopeptide repeat co-chaperone alpha)
- SH3GL1 (SH3 domain containing GRB2 like 1, endophilin A2)
- SLC38A12 (solute carrier family 38 member 12)
- SLC4A2 (solute carrier family 4 member 2)
- SMG5 (SMG5 nonsense mediated mRNA decay factor)
- SMPD4 (sphingomyelin phosphodiesterase 4)
- STRN4 (striatin 4)
- SYMPK (symplekin scaffold protein)
- TAF6 (TATA-box binding protein associated factor 6)
- TAF6L (TATA-box binding protein associated factor 6 like)
- TBL3 (transducin beta like 3)
- TELO2 (telomere maintenance 2)
- TESK1 (testis associated actin remodelling kinase 1)
- TMEM214 (transmembrane protein 214)
- TMEM259 (transmembrane protein 259)
- TRPC4AP (transient receptor potential cation channel subfamily C member 4 associated protein)
- UBA1 (ubiquitin like modifier activating enzyme 1)
- UBALD1 (UBA like domain containing 1)
- VAC14 (VAC14 component of PIKFYVE complex)
- VARS1 (valyl-tRNA synthetase 1)
- VPS18 (VPS18 core subunit of CORVET and HOPS complexes)
- WDR24 (WD repeat domain 24)
- WDR81 (WD repeat domain 81)
- XAB2 (XPA binding protein 2)
- ZBTB45 (zinc finger and BTB domain containing 45)
- ZC3H3 (zinc finger CCCH-type containing 3)
- ZGPAT (zinc finger CCCH-type and G-patch domain containing)
- ZNF574 (zinc finger protein 574)
- ZNF628 (zinc finger protein 628)
- ZNF865 (zinc finger protein 865)
